microRNA set: single stranded viral RNA replication via double stranded DNA intermediate (GO:0039692)
Species: Mus musculus
Database: miEAA, GO Annotations indirect mature

microRNAs (3):
mmu-miR-124-3p, mmu-miR-1a-3p, mmu-miR-206-3p
